Organism: Aspergillus nidulans FGSC A4
Source: Gene Ontology annotations
Aspect: molecular function
Evidence codes: IBA biological aspect of ancestor; IDA direct assay; IEA electronic annotation

Genes annotated directly (6):
- bglB: enables, IDA PMID:16844780; IBA; IEA
- ANIA_08953 (protein agdB): enables, IEA
- bglC: enables, IDA PMID:16844780; IBA; IEA
- btgE (protein btgE): enables, IEA
- agdC (protein agdE): enables, IDA PMID:16844780; IEA
- ANIA_09183 (protein bglR): enables, IBA

Genes annotated directly: enables, IBA; IEA (17):
bglH, ANIA_02217, ANIA_10375, bglN, bglE, ANIA_10124, bglF, bglJ, bglD, bglK, ANIA_02599, bglO, bglM, bglA, bglL, bglI, bglG

Further genes annotated to more specific terms (15):
ANIA_00472 ANIA_01332 ANIA_03013 ANIA_03774 ANIA_04825 ANIA_08480 bgt1 btgC eglC exg1 exgB exgD exgO scw4 sun1

GO term: beta-glucosidase activity
Catalysis of the hydrolysis of terminal, non-reducing beta-D-glucose residues with release of beta-D-glucose.
Identifier: GO:0008422
Synonyms: beta-D-glucosidase activity; beta-glucoside glucohydrolase activity
Parent terms: is a glucosidase activity
Child terms with annotated genes: glucan exo-1,3-beta-glucosidase activity (8); glucan endo-1,3-beta-D-glucosidase activity (7); glucan endo-1,6-beta-glucosidase activity (2); steryl-beta-glucosidase activity (1); cellobiose glucosidase activity (2)
